Organism: Mus musculus
Source: Alliance of Genome Resources disease annotations
Evidence codes: IEA electronic annotation

Associated genes (1):
- Hif1a (hypoxia inducible factor 1, alpha subunit): marker via orthology, IEA based on HIF1A (Hsa)

Disease: olfactory neuroblastoma
A malignant olfactory neuroblastoma arising from the olfactory epithelium of the superior nasal cavity and cribriform plate. It is uncommon (3% of nasal tumors) and rarely is associated with the production of excess hormones (e.g., SIADH, Cushing Syndrome). It has a high propensity for multiple local recurrences and bony metastases. (From Holland et al., Cancer Medicine, 3rd ed, p1245; J Laryngol Otol 1998 Jul;112(7):628-33)
Identifier: DOID:369
Synonyms: Aesthesioneuroblastoma; aesthesioneuroblastomas; asthesioneuroblastoma; Esthesioneuroblastoma; Esthesioneuroblastomas; esthesioneuroepithelioma
Parent terms: is a olfactory nerve disease; is a malignant olfactory nerve neoplasm; is a neuroblastoma
